MYL6B (Homo sapiens): relations recorded in MSigDB transcription factor motif sets

MYL6B has its expression controlled by ELK1; FOXD1; HLF; HNF1A; JUN; LEF1; MYB; MYOD1; PITX2; REPIN1; SMAD1; SMAD4; SP1; STAT5A; TAL1; TCF3; TCF4; TFAP4.